# positive regulation of proteasomal protein catabolic process

Organism: Homo sapiens
Source: Harmonizome dataset GO Biological Process Annotations
Set type: biological process
Association: gene-biological process associations from curated gene annotations
Measurement: association by literature curation

Any process that activates or increases the frequency, rate or extent of proteasomal protein catabolic process. (Gene Ontology, GO_1901800)

Genes (61):
- ESPL1 (extra spindle pole bodies like 1, separase)
- BBS7 (Bardet-Biedl syndrome 7)
- SOCS5 (suppressor of cytokine signaling 5)
- HSPBP1 (HSPA (Hsp70) binding protein 1)
- HERPUD1 (homocysteine inducible ER protein with ubiquitin like domain 1)
- SOCS4 (suppressor of cytokine signaling 4)
- DTHD1 (death domain containing 1)
- AURKA (aurora kinase A)
- AKT1 (AKT serine/threonine kinase 1)
- FBXW7 (F-box and WD repeat domain containing 7)
- VCP (valosin containing protein)
- DVL1 (dishevelled segment polarity protein 1)
- SUMO1 (small ubiquitin like modifier 1)
- DAB2IP (DAB2 interacting protein)
- SMAD7 (SMAD family member 7)
- PIAS1 (protein inhibitor of activated STAT 1)
- SMC5 (structural maintenance of chromosomes 5)
- USP5 (ubiquitin specific peptidase 5)
- TRIB1 (tribbles pseudokinase 1)
- RNF180 (ring finger protein 180)
- TAF1 (TATA-box binding protein associated factor 1)
- TRIB3 (tribbles pseudokinase 3)
- OSBPL7 (oxysterol binding protein like 7)
- LRRK2 (leucine rich repeat kinase 2)
- STUB1 (STIP1 homology and U-box containing protein 1)
- DLGAP5 (DLG associated protein 5)
- FBXO22 (F-box protein 22)
- UBE2V2 (ubiquitin conjugating enzyme E2 V2)
- PLK1 (polo like kinase 1)
- DAB2 (DAB adaptor protein 2)
- GSK3B (glycogen synthase kinase 3 beta)
- PRICKLE1 (prickle planar cell polarity protein 1)
- SIRT2 (sirtuin 2)
- KEAP1 (kelch like ECH associated protein 1)
- RCHY1 (ring finger and CHY zinc finger domain containing 1)
- IL33 (interleukin 33)
- PLK2 (polo like kinase 2)
- PSEN1 (presenilin 1)
- COP1 (COP1 E3 ubiquitin ligase)
- TRIB2 (tribbles pseudokinase 2)
- PLK3 (polo like kinase 3)
- AXIN1 (axin 1)
- PTEN (phosphatase and tensin homolog)
- RB1 (RB transcriptional corepressor 1)
- MDM2 (MDM2 proto-oncogene)
- SUMO2 (small ubiquitin like modifier 2)
- GCLC (glutamate-cysteine ligase catalytic subunit)
- XBP1 (X-box binding protein 1)
- DDRGK1 (DDRGK domain containing 1)
- RACK1 (receptor for activated C kinase 1)
- PRKN (parkin RBR E3 ubiquitin protein ligase)
- ZFAND2A (zinc finger AN1-type containing 2A)
- CSNK1D (casein kinase 1 delta)
- PSMD10 (proteasome 26S subunit, non-ATPase 10)
- NKD2 (NKD inhibitor of Wnt signaling pathway 2)
- CLU (clusterin)
- CUL3 (cullin 3)
- CEBPA (CCAAT enhancer binding protein alpha)
- KCNE2 (potassium voltage-gated channel subfamily E regulatory subunit 2)
- NSMCE2 (NSE2 SUMO ligase component of SMC5/6 complex)
- NUB1 (negative regulator of ubiquitin like proteins 1)

Link: http://amigo.geneontology.org/amigo/term/GO:1901800
